intracranial embolism
Caenorhabditis elegans, Alliance of Genome Resources disease annotations

Blocking of a blood vessel in the SKULL by an EMBOLUS which can be a blood clot (THROMBUS) or other undissolved material in the blood stream. Most emboli are of cardiac origin and are associated with HEART DISEASES. Other non-cardiac sources of emboli are usually associated with VASCULAR DISEASES.

Identifier: DOID:4372
Synonyms: Brain Emboli; Brain Embolism; Brain Embolus; Cerebral Emboli; Cerebral Embolism; Cerebral embolism with cerebral infarction
Parent terms: is a cerebrovascular disease; is a Intracranial Embolism and Thrombosis
Evidence codes: IEA electronic annotation

Associated genes (2):
- klo-1 (Glycoside hydrolase family 1 protein): implicated via orthology, IEA based on KL (Hsa)
- klo-2 (Glycoside hydrolase family 1 protein): implicated via orthology, IEA based on KL (Hsa)
